RAX2 (retina and anterior neural fold homeobox 2)
Homo sapiens, ChEA3 tissue library, upper GI

Content: genes co-expressed with the factor in samples of this tissue

Co-expressed genes (300):
RP11-44F21.4, PCMTD1P2, RP11-365D9.1, RP3-405J10.5, RPS10P28, ATP5PDP4, WFDC2, SINHCAFP2, RP11-392P7.1, CHN2, SUMO4, LYN, FSTL4, ZNF248, RPL35P1, RPEL1, RP11-543B16.1, PAOX, SH3RF2, SLC6A8, ALOX5, KCTD9P4, SYNGR2, MAPDA, PRR5L,
NAP1L4P1, SLC13A3, RP11-550C4.4, ZNF613, FBXL13, RPL32P3, PEX3, AC004556.1, RP11-377D9.1, GTF2IRD1P1, SIDT1, ZSWIM3, RP11-102M11.1, NDUFA9P1, ACTR3C, TFF3, SCGB1A1, GGPS1, ZNF141, AC073135.8, CICP6, NPHP3, FUT3, TNFSF11, TRIP11,
RP11-546M4.1, NKAPD1, RP11-678L1.1, C4orf36, RAB11FIP1, DNAJC16, ALCAM, STK35, METTL2B, TGDS, HSP90B2P, CEP70, RNASET2, TM9SF3, ELF5, ABRACL, DHRS12, RIMKLA, ABCB7, BRD7P2, CD58, SPAG4, DBIL5P2, COX15, NASP,
NUCLEOLINP1, CTD-2533K21.1, RP11-47G4.1, CEACAM6, AC091493.1, UCHL3, HSFY1, FAM86GP, RBM28, RP4-728D4.3, NTN5, LAMTOR5P1, PISD, RP3-522D1.2, FAM86EP, GAPVD1, AC022182.2, SYTL4, MTARC2, MBL1P, MS4A4E, UBE2L5, RPS7P15, GREB1L, PHF7,
NBEA, POMP, GPR180, RP11-52B19.10, ZDHHC17, TBX1, CDC20B, RP11-341N2.5, PRR13P5, GAGE1, ZNF347, RP3-403A15.1, ARGLU1, ZNF783, MPLKIP, RPL7P41, PCF11, AKAP1, RIF1, ERV3-1, RHD, PKNOX1, GPR143, MTRF1L, RPL21P7,
CCDC60, MAGEL2, POLN, AP005901.1, AP000769.1, PRKCD, ANKZF1, SEC63, CRACR2B, KRT42P, WDR55, RPL23AP55, TERB2, SLC16A14, AC004813.1, CTD-3105H18.14, SNRPCP13, SOHLH2, RAB3IP, NOP56P2, OMA1, TTC27, ERLIN2, ANAPC16, ZNF497,
TMEM115, RPL21P133, CFAP119, TRAF6, CHST9, ZFYVE1, NPIPB4, TLCD1, ZNF114, ARGFX, TMEM145, PLA2G10, SKP1, RBM25, TNK1, ZBED11, SNAPC1, WWC2, UVSSA, PUM1, SNCAIP, TPSG1, CTD-2349B8.1, BLACE, ZBTB5,
CARNMT1, TCERG1, AC092569.2, CLDN19, KCNS3, ESCO1, PRR19, STRBP, MPP7, FAM221A, WDR59, RP11-29H23.5, GCLM, FAM133DP, SELENOF, HELLS, FGD2, AQP4, SCARF1, ZNF775, SLIRP-OT1, ZNF962P, PTGES3, CDK14, INTS2,
AGA, SOCS4, ZNRF1, LIMS2, ADRB3, CELSR1, AC007325.4, CH17-248H7.3, TENT2, MTMR3, MDM4, CEP120, RP11-124D2.7, ST7, NXF4, ZNF785, MLLT10, NDUFAF5, PITPNA, REEP4, C22orf39, PIGO, NHERF1, TARS3, RP11-172F4.2,
RP11-465B22.3, BCO2, HNRNPA1P3, HCN1, ZSCAN5A, DDX51, COL26A1, FGFBP1, DNAJC28, MIA3, CH17-164J11.1, RADX, CDH26, MACC1, TRIM5, ATF5, RP11-114G11.3, AQP11, UQCC2, DUS2, GRIPAP1, DIS3L2, AHI1, KLHL27, ARVCF,
TBL2, AC013470.6, ADAMTS19, RP3-509L4.3, ICE2, DSP, LMX1B, CAMK1D, KCNN3, C8orf44, CSTF3, SS18L1, CNTD1, PSMC3IP, MAGEB10, BDP1, IL2RG, ZNF562, CTD-2410N18.5, MSANTD2, WDR25, INGX, ZNF253, MYCL, SIL1,
RP11-271C24.3, LARP1B, ALDH5A1, STYX, ATG10, RP9, AC073072.1, GATD3, CTD-2547L16.3, INHCAP, CLMP, SART3, NUDCD1, PGM3, AC005752.10, COX7A2, PIKFYVE, IMPDH1P10, SARAF, SLC30A8, RP11-324H7.1, USP33, NDUFA12, HOXB4, RP11-701I24.1
